Organism: Homo sapiens
Source: MSigDB 2026.2.Hs, GO biological process

Members (20):
- ABCB4 (ATP binding cassette subfamily B member 4)
- AKT1 (AKT serine/threonine kinase 1)
- CAV3 (caveolin 3)
- CD4 (CD4 molecule)
- CFL1 (cofilin 1)
- CYP1A1 (cytochrome P450 family 1 subfamily A member 1)
- FOXP3 (forkhead box P3)
- GOLPH3 (golgi phosphoprotein 3)
- HNF1A (HNF1 homeobox A)
- HNRNPD (heterogeneous nuclear ribonucleoprotein D)
- ITGAM (integrin subunit alpha M)
- LARP1 (La ribonucleoprotein 1, translational regulator)
- LRRK2 (leucine rich repeat kinase 2)
- MDM2 (MDM2 proto-oncogene)
- OXT (oxytocin/neurophysin I prepropeptide)
- PLCB1 (phospholipase C beta 1)
- PRKN (parkin RBR E3 ubiquitin protein ligase)
- UCP3 (uncoupling protein 3)
- ZC3H12A (zinc finger CCCH-type containing 12A)
- ZNF683 (zinc finger protein 683)

Gene set: GOBP_RESPONSE_TO_ETHER
response to ether
Exact source: GO:0045472
